Mycobacterium phage Giles: curated Gene Ontology annotations
Source: UniProt-GOA
Evidence codes: IPI physical interaction

protein binding (molecular function, GO:0005515)
- 65 (Uncharacterized protein): enables, IPI with UniProtKB:A8W9Z0 PMID:25986902
- 2 (Uncharacterized protein): enables, IPI with UniProtKB:A8WA53 PMID:25986902
